Organism: Mus musculus
Source: Alliance of Genome Resources disease annotations
Evidence codes: IEA electronic annotation; TAS traceable author statement

Associated genes (1):
- Nr2f1 (nuclear receptor subfamily 2, group F, member 1): implicated, TAS (Nr2f1<tm1Mjts>) PMID:31600777; TAS (Nr2f1<em1Cpsc>) PMID:40855817; TAS (Nr2f1<em1Ics>) PMID:40855817 | implicated via orthology, IEA based on NR2F1 (Hsa)

Disease: Bosch-Boonstra-Schaaf optic atrophy syndrome
A syndrome characterized by delayed development, moderate intellectual disability, and optic atrophy that has material basis in heterozygous mutation in the NR2F1 gene on chromosome 5q15.
Identifier: DOID:0112226
Synonyms: BBSOAS; NR2F1-RELATED CONDITION; NR2F1-RELATED DISORDERS; optic atrophy-intellectual disability syndrome
Parent terms: is a autosomal dominant disease; is a syndromic intellectual disability; is a syndrome; is a Hereditary Optic Atrophies; is a Developmental Disabilities
